PMC8987207-DataSheet 1.xls-Immgen Fig 1F-ETP DN2 UP
Homo sapiens, Enrichr library Rummagene signatures

Study: PMC8987207
Set type: gene sets mined from supplementary tables of open-access papers
Resource: https://rummagene.com/

Labelled up (101):
CDH1, KIF22, RRM2, KIF2C, HMGCS2, GATA3, SEC24D, CAMKV, SOCS2, ANXA2P2, RRAS2, ARPP21, TCF7, SPAG5, LAT, TCF19, FUT8, MUC13, CDC25B, LPXN, GNAI3, CCNE1, RASGRP1, ZBTB16, NCAPG2,
IL2RA, NCK2, IFT80, CPNE2, PPT1, BDH1, NOTCH3, PLSCR1, SLAMF6, PPIC, LY6D, FYB1, SVIL, SMC4, PRKCA, CCNE2, CLEC2D, ATP8A1, IL12RB2, RPS6KA2, DGKE, CCND3, FGF3, ATP1B1, CD247,
COLQ, PLK1, IL17RB, TIMP2, IL7R, DPP4, CDC6, ALS2, CCNA2, PDLIM1, ITK, ALDH1B1, CENPH, MNS1, DCK, ASF1B, PLXDC2, ADORA2A, SEMA4A, ZDHHC8, TRAT1, SCIN, SYTL3, NUSAP1, SHCBP1,
RAB27A, SYTL2, RACGAP1, KIF11, BACE1, HMMR, CCNF, TUBB3, BCL11B, NEK2, PBK, CPA3, MPP4, THY1, AP3S1, RAG2, SLC25A24, E2F8, PRC1, GZMA, TUBA8, CD3G, MCM10, ANXA2, ANP32E,
MARCKS
